# STX12

Organism: Homo sapiens
Source: Harmonizome dataset Pathway Commons Protein-Protein Interactions
Set type: interacting protein
Association: protein-protein associations from low-throughput or high-throughput protein-protein interaction data
Measurement: association by data aggregation

syntaxin 12.  (NCBI Entrez Gene Database, 23673)

Genes (710):
ABCA1, ABI1, ABR, ACAP2, ACOT11, ACSF2, ACTN4, ADAM10, ADRA1A, ADRA1B, ADRA2A, ADRA2B, ADRA2C, ADRM1, AGK, AHNAK, AIDA, AKT1S1, ANAPC7, ANKFY1, ANKRD11, ANXA1, ANXA11, ANXA2, ANXA3,
ANXA4, ANXA5, ANXA6, ANXA7, ANXA9, AP1G1, AP1M2, AP1S1, AP2A1, AP2A2, AP2B1, AP2M1, AP3B1, AP3D1, AP3M1, AP3S1, APPL2, ARAF, ARAP1, ARAP3, ARCN1, ARF1, ARF4, ARF6, ARFGEF1,
ARFGEF2, ARFRP1, ARHGAP1, ARHGAP17, ARHGAP18, ARHGAP35, ARHGAP8, ARHGEF1, ARHGEF10L, ARHGEF2, ARHGEF26, ARL1, ARL15, ARL2, ARL5A, ARL6IP1, ARL8A, ARL8B, ASAH1, ASPSCR1, ATG3, ATG5, ATG7, ATM, ATP4A,
ATP6V0C, ATP6V0D1, ATP6V1A, ATP6V1B1, ATP6V1B2, ATP6V1C1, ATP6V1C2, ATP6V1D, ATP6V1E1, ATP6V1G1, ATP6V1H, ATR, BAIAP2, BAZ1A, BAZ1B, BCAP29, BCAP31, BCCIP, BET1, BIN1, BLOC1S1, BLOC1S2, BLOC1S4, BLOC1S5, BLOC1S6,
BNIP1, CAB39, CACYBP, CADPS2, CALM1, CALR, CANX, CASK, CCDC50, CCND1, CDC23, CDC42, CDC42BPB, CDC42BPG, CDC42SE2, CDC5L, CDIPT, CDK1, CDK11A, CDK4, CDK5, CENPV, CFL1, CHD3, CHD4,
CHEK1, CHMP1A, CHMP1B, CHMP2A, CHMP5, CHMP6, CHP1, CIB1, CISD2, CKAP5, CLASP2, CLCN7, CLN5, CLPB, CLTA, CLTC, CNN2, CNPY3, COG3, COG4, COG5, COMMD3, COPB1, COPB2, COPE,
COPG1, COPZ1, CPLX1, CPNE1, CPNE3, CSNK1A1, CSNK1D, CSNK2A2, CTNNB1, CTNND1, CTSA, CUX1, DCTN2, DCTN3, DGKK, DGKQ, DIAPH1, DIDO1, DNM1L, DNM2, DNMBP, DOCK1, DOCK5, DOCK6, DOP1B,
DST, DTNBP1, DUSP3, DYNC1H1, DYNC1I2, DYNC1LI1, DYNC1LI2, DYNLL1, DYNLRB1, ECSIT, EEA1, EGFR, EHD1, EHD4, EIF2B1, EIF2B2, EIF2B3, EIF2B4, EIF2B5, EIF2D, ELAVL1, ELMO3, EPB41L2, EPB41L5, EPB42,
EPHA2, EPHB2, EPS8, EPS8L2, EPS8L3, ERBB3, ERBIN, ERGIC1, ERGIC2, ERGIC3, ERLIN1, ERLIN2, EXOC1, EXOC2, EXOC3, EXOC4, EXOC5, EXOC6, EXOC7, EXOC8, EXPH5, FERMT1, FGD3, FGD4, FIG4,
FLII, FLNB, FLOT1, FNBP1L, FRMPD3, GAA, GADD45GIP1, GALC, GAPVD1, GBA1, GBF1, GDI2, GIGYF2, GLYR1, GM2A, GNA11, GNAI1, GNAI2, GNAI3, GNAQ, GNAS, GNB1, GOLGA7, GOLIM4, GOLPH3,
GOLPH3L, GOLT1B, GOPC, GOSR1, GOSR2, GPRC5A, GRB2, GRIPAP1, GRTP1, GSK3B, GTPBP1, HAUS1, HAUS3, HAX1, HCFC1, HGS, HIP1, HIP1R, HLA-B, HLA-C, HOMER1, HOOK1, HOOK2, HSPA1B, HTT,
ILK, ILKAP, IPCEF1, IQGAP1, IQGAP2, IQGAP3, IRF9, IST1, ITPK1, JAK1, KHDRBS1, KIF11, KIF1A, KIF20B, KIF2A, KIF4A, KIF5B, KIFC1, KLC1, KLC2, KLC4, KNTC1, LAMP1, LAMP2, LAMTOR3,
LANCL1, LEMD3, LGMN, LGR5, LIN7C, LMO7, LRBA, LRCH4, LRP10, LSG1, LYN, MAD2L1, MAP1S, MAP2K2, MAP2K3, MAP2K4, MAPK1, MAPK13, MAPK14, MAPK3, MAPK7, MAPK8, MAPK8IP3, MAPKAPK2, MAPKAPK3,
MAPRE1, MARK2, MCM2, MOB1B, MON2, MOSPD2, MTOR, MVB12A, MVP, MYH9, MYO6, MYO7B, MYOF, NAAA, NAGLU, NAPA, NAPB, NAPG, NCAPG, NCSTN, NDUFS1, NEDD1, NEK6, NEK9, NEU1,
NF1, NF2, NIBAN2, NKIRAS2, NRAS, NRBP1, NRF1, NSF, NSMCE3, NUDC, NUP50, OSBP, OSBPL10, OSBPL11, OSBPL3, OSBPL8, OXSR1, PACSIN2, PCTP, PCYOX1, PDCD4, PDCD6, PDCD6IP, PDS5A, PDS5B,
PDZD8, PGAM5, PHB1, PHB2, PHLDA2, PHLDA3, PICK1, PIK3C2B, PIK3R1, PIK3R4, PIN1, PITPNA, PITPNB, PITPNM1, PKN2, PLA2G4A, PLA2G4B, PLEC, PLEK2, PLEKHA1, PLEKHA2, PLEKHA5, PLEKHA7, PLEKHF2, PLEKHG3,
PLEKHH1, PLIN3, PLS1, PMF1, PPM1A, PPM1B, PPP1CA, PPP1CB, PPP1R7, PPP1R9B, PPP2CA, PPP2R1B, PPP2R2A, PPP4R3A, PPP5C, PPT1, PRAF2, PRKAA1, PRKAB1, PRKAG1, PRKAR2A, PRKCD, PRKDC, PSAP, PSEN1,
PTK2, PTK2B, PTP4A1, PTPN1, PTPN6, PTPN9, RAB10, RAB11B, RAB13, RAB14, RAB17, RAB18, RAB19, RAB1A, RAB1B, RAB20, RAB21, RAB23, RAB25, RAB2A, RAB33B, RAB35, RAB3GAP1, RAB3GAP2, RAB43,
RAB5A, RAB5B, RAB5C, RAB6A, RAB7A, RAB8A, RAB9A, RABAC1, RABEP1, RABL2A, RABL3, RABL6, RAC1, RACGAP1, RACK1, RALA, RALB, RAN, RANBP1, RANBP17, RANGAP1, RAP1A, RAP1GDS1, RAP2B, RAPGEF4,
RASL11A, RB1, RBX1, REPS1, RHEB, RHOA, RHOF, RHOG, RHOT1, RHOT2, RIC8A, RIF1, RIMS1, RIN1, RINT1, RMND1, ROCK1, RPS6KA1, RPS6KA3, RPS6KA4, RPS6KA5, RRAS, RRAS2, RSF1, RSU1,
RTN3, RUFY1, SACM1L, SAR1A, SCAMP1, SCAMP2, SCAMP3, SCAMP4, SCARB2, SCFD1, SCFD2, SCP2, SCYL1, SDF4, SEC22B, SEC23A, SEC31A, SEC61A1, SEC61B, SEC61G, SEL1L, SELENBP1, SEPTIN10, SEPTIN11, SEPTIN14,
SEPTIN2, SEPTIN7, SEPTIN8, SEPTIN9, SFT2D2, SFT2D3, SGK3, SH2D3A, SH3BP1, SH3GL2, SH3GLB1, SH3GLB2, SHB, SHD, SIGMAR1, SKP1, SLC25A33, SLC30A9, SLC6A2, SLC6A3, SMAD2, SMAD4, SMC1A, SMC2, SMC3,
SMC4, SNAP23, SNAP25, SNAP29, SNAPIN, SNF8, SNPH, SNTB2, SNX1, SNX12, SNX13, SNX14, SNX15, SNX17, SNX2, SNX27, SNX3, SNX4, SNX5, SNX6, SNX7, SNX8, SNX9, SPC25, SPECC1L,
SPTBN1, STAG1, STAM, STAMBPL1, STARD10, STARD5, STARD7, STAT1, STAT3, STAT5A, STAT5B, STAT6, STEAP3, STK38, STK39, STOML2, STX16, STX17, STX18, STX3, STX4, STX5, STX6, STX7, STX8,
STXBP2, STXBP3, SWAP70, SYK, SYNE2, SYNJ2BP, TAF9, TAGLN2, TAOK1, TAOK3, TAP1, TAP2, TBC1D1, TBC1D10B, TBC1D15, TBC1D17, TBC1D4, TBC1D9B, TEC, TELO2, TFRC, TGFBRAP1, TJP1, TJP2, TLN1,
TLN2, TM9SF1, TMED1, TMED10, TNFAIP8, TNK1, TOM1, TP53BP2, TPX2, TRAPPC3, TRAPPC4, TRAPPC5, TRIM24, TRIM28, TRRAP, TSC1, TSG101, TTC19, TTI1, TUBGCP2, TXLNA, TXLNG, UBC, UCHL3, UHRF1,
ULK3, UNC93B1, URGCP, USE1, USH1C, USO1, USP8, USP9X, VAC14, VAMP2, VAMP3, VAMP4, VAMP7, VAMP8, VAPA, VAPB, VASP, VAV2, VIPAS39, VPS11, VPS16, VPS18, VPS25, VPS26A, VPS28,
VPS29, VPS33A, VPS33B, VPS35, VPS36, VPS37B, VPS39, VPS45, VPS4A, VPS4B, VPS51, VPS52, VRK1, VTA1, VTI1A, VTI1B, WASF2, WASH2P, WASHC2A, WASHC4, WASHC5, WASL, WDFY1, WDFY3, WLS,
XPO4, XPO7, XPOT, YIF1A, YKT6, ZFPL1, ZFYVE1, ZW10, ZWILCH, ZWINT

Link: http://www.ncbi.nlm.nih.gov/gene/23673
